microRNA set: ZFAND6
Species: Homo sapiens
Database: miEAA, NPInter precursor

microRNAs (5):
hsa-mir-107, hsa-mir-181c, hsa-mir-181d, hsa-mir-30c-1, hsa-mir-6838
